# polycystic liver disease 2

Organism: Xenopus tropicalis
Source: Alliance of Genome Resources disease annotations
Evidence codes: IEA electronic annotation

A liver disease characterized by the presence of multiple liver cysts resulting from structural changes in the biliary tree during development that has material basis in heterozygous mutation in the SEC63 gene on chromosome 6q21.

Associated genes (1):
- sec63 (SEC63 homolog, protein translocation regulator): implicated via orthology, IEA based on SEC63 (Hsa)

Identifier: DOID:0060975
Synonyms: PCLD2; polycystic liver disease 2 with or without kidney cysts; SEC63-RELATED CONDITION
Parent terms: is a polycystic liver disease
